Transcription factor: ZMIZ1 (zinc finger MIZ-type containing 1)
Species: Homo sapiens
Database: TransmiR v3, ChIP-seq

Level 1: binding at a predicted promoter (48):
hsa-mir-10396a, hsa-mir-10396b, hsa-mir-10401, hsa-mir-11401, hsa-mir-12136, hsa-mir-1244-1, hsa-mir-1284, hsa-mir-144, hsa-mir-3132, hsa-mir-3143, hsa-mir-3190, hsa-mir-3605, hsa-mir-3648-1, hsa-mir-3648-2, hsa-mir-3679, hsa-mir-4252, hsa-mir-4257, hsa-mir-4437, hsa-mir-4484, hsa-mir-4506, hsa-mir-4507, hsa-mir-451a, hsa-mir-4537, hsa-mir-4538, hsa-mir-4539,
hsa-mir-4690, hsa-mir-4732, hsa-mir-4750, hsa-mir-5004, hsa-mir-5087, hsa-mir-5188, hsa-mir-548o, hsa-mir-5684, hsa-mir-5693, hsa-mir-6077, hsa-mir-6132, hsa-mir-6504, hsa-mir-6505, hsa-mir-6513, hsa-mir-6515, hsa-mir-6724-1, hsa-mir-6724-3, hsa-mir-6724-4, hsa-mir-6741, hsa-mir-6863, hsa-mir-7159, hsa-mir-7854, hsa-mir-8075

Level 2: binding at a promoter supported by high-throughput data (28):
- hsa-mir-4461
- hsa-mir-1302-5
- hsa-mir-6514
- hsa-mir-486-1
- hsa-mir-636
- hsa-mir-4485
- hsa-mir-5047
- hsa-mir-4639
- hsa-mir-4295
- hsa-mir-3064
- hsa-mir-3189
- hsa-mir-320a
- hsa-mir-548a-3
- hsa-mir-3160-1
- hsa-mir-6877
- hsa-mir-647
- hsa-mir-4459
- hsa-mir-6822
- hsa-mir-943
- hsa-mir-5697
- hsa-mir-7705
- hsa-mir-223
- hsa-mir-612
- hsa-mir-548aw
- hsa-mir-581
- hsa-mir-1248
- hsa-mir-1914
- hsa-mir-4745
